# glomangioma

Organism: Rattus norvegicus
Source: Alliance of Genome Resources disease annotations
Evidence codes: IEA electronic annotation

A benign perivascular tumor that is a morphologic variant of the glomus tumor characterized by the presence of dilated veins, surrounded by small clusters of glomus cells. Glomangiomas are most often present in patients with multiple lesions.

Associated genes (1):
- Glmn (glomulin, FKBP associated protein): implicated via orthology, IEA based on GLMN (Hsa)

Identifier: DOID:2436
Synonyms: Glomus Tumors, Multiple; Glomus Vagale Tumors; Glomuvenous Malformation; Glomuvenous malformations; GVM; multiple glomangiomas
Parent terms: is a autosomal dominant disease; is a glomus tumor; is a benign perivascular tumor
